S100A1 (Homo sapiens): relations recorded in MSigDB transcription factor motif sets

S100A1 has its expression controlled by PAX4; SOX9; SREBF1; ZEB1.